Set: Retinopathy of prematurity
Species: Homo sapiens
Database: Enrichr library Rare Diseases AutoRIF Gene Lists
Set type: genes associated with a disease
Resource: https://amp.pharm.mssm.edu/geneshot/

Genes (116):
FZD4, RB1, PDGFB, AGA, POMC, MTOR, ROBO4, GAL, CRP, IGF1R, HGF, ANGPT1, SOD1, CXCR4, VEGFA, STAR, OCLN, FGF2, PPARGC1A, HBD, APLNR, TGFB1, EPAS1, CASP3, PGF,
ANG, CD34, REN, TG, IHH, ABO, NOX4, NOS3, CXCL12, CYP2C8, NOX1, MBP, DPT, EPOR, LRP5, PRL, HMOX1, ACE, THBS1, PCNA, ERAS, STAT3, IL10, ARC, TLE5,
CCL2, CNTF, GFAP, PAX2, PIP, MIP, PVR, RPE, ARG2, BAD, ATM, SSTR2, SST, FRY, CCN1, SRI, BDNF, CPVL, LOX, CAD, POLE, EPO, RAN, AGTR2, HBA1,
ICAM1, ADRB2, FLT1, IGFBP3, APLN, KDR, NDP, CBL, CIC, TSPAN12, IGF1, KIT, GAPDH, HEBP1, AXL, POR, SEMA3A, SRC, MSN, VIP, RLF, HP, ERG, RHO, IL6,
NNT, CYBB, ANXA2, ACD, FAS, EPHB4, CAST, COL18A1, PTGS2, MSC, PAM, SKI, HIF1A, TNF, NFE2L2, ABR
